microRNA set: GO0010757 negative regulation of plasminogen activation
Species: Mus musculus
Database: miEAA, miRWalk GO mature

microRNAs (3):
- mmu-let-7b-5p
- mmu-miR-362-5p
- mmu-miR-340-5p
